Organism: Homo sapiens
Source: Harmonizome dataset CCLE Cell Line Gene Expression Profiles
Set type: cell line
Association: gene-cell line associations by differential expression of gene across cell lines
Measurement: gene expression by microarray

High expression (301):
LECT2 PTPN22 RIMS1 PDE11A FBXL21P C8orf48 PEX5L CTTNBP2NL TUT7 CXCL6 MOSMO CLEC4GP1 VEPH1 TSGA10IP ANPEP YES1 INSC TOP1 PKIG MAST4 BPGM ITGA10 CTLA4 ESM1 TFB1M
SLC20A1 THBD GRIA1 STEAP1B STC1 TCEAL1 POGLUT2 ZNF846 MCL1 CARD8 INSYN2A SMAD5 ADAMTS18 PJA2 RIPK2 ANKRD37 ABTB3 BMAL2 HBE1 NPPC RSPO2 PRAC1 DOK5 IGF2BP2 JUN
CTSL LOC100505609 SLC35F1 SELENOT CDCP1 TBC1D8B SFRP1 PFN2 USP12 LOC728730 TCEAL9 STEAP2 STK17A ELK3 DPYD POLR3GL MORF4L2 CFAP20DC GNL2 SLC4A7 CDK17 NUMB MAP4K4 RIOK2 ZHX3
SDHAF4 GADD45A USP53 CYP4A11 HOATZ SPATA4 FOXC2 MOCS2 BEX3 BIVM ANKS1B LOC100507316 FXYD7 TMEM35A ZCCHC9 CCDC112 DOCK4 DLC1 PPM1J SPRY2 CDKL3 FGF13 PTCD2 FEZ2 CNOT4
OSTF1 TENT2 PIP4P2 RAD21L1 NPY2R PTPN12 MAPKAP1 GGT5 CFAP299 SERTM1 PROCR S1PR1 ERRFI1 PRAC2 FBXL2 VRK2 SPRED2 NMRK1 CFAP69 GLI4 EIF1AY PBX3 DEPDC1 DDX3Y CITED4
LOC100507065 MSN RASA1 AGTR1 IL31RA JAM2 LINC01023 ZNF474 CAPRIN2 OR3A2 ST7L GRB10 GRB14 DCBLD1 TMEM131 NLRP10 SLC30A5 SOX3 C14orf39 KYAT3 APBA1 STK32A DIS3L2 HTR7 PHKA1
PTAR1 MMP14 GNG5 KDR PIBF1 SLC66A1LP EHD4 SMARCAL1 COL22A1 KCNF1 METTL9 SACS COG5 MTAP ODF2L ABCA1 STN1 FGF5 CKAP2L TM4SF1 RGS3 CETN3 CAVIN3 ATG10 ZIC1
GABRB1 MAP3K20 SDCCAG8 MECR PTK2 TBX15 CAMK1G NMD3 DGCR5 ARHGAP18 NRIP3 TMSB10 PWWP2A ARHGAP22 PDE1A ERCC1 FBXO36 POLK TCEAL8 SWAP70 NOX3 ZNF512 DMRT1 SLC39A10 CTSB
SCFD2 PSG9 ENKUR PGAP1 EIF4A2 ANKRA2 POLR3A TSPAN13 PSG1 CYP2C19 WDR54 STEAP1 SLC45A1 MYSM1 STEAP3 XDH BCL10 CWC27 PSG3 KIAA1755 MICU3 ACOX2 EIF3E TAAR1 SPAG16
GLT8D1 MOK TMTC4 GRAMD1C CUL4B PPIL3 BCAR1 HAND2 BCO2 TTTY15 IFI44 LOC100507547 HBBP1 RAD21 MLF1 KPNA4 TAF9 BCAP29 C5orf24 CNIH3 HDAC8 LRRFIP1 C1GALT1C1 P4HA3 ZRANB3
ZNF354C KCNG1 EIF2AK4 PTTG3P ITPRID2 ADAMTSL1 STARD8 MARCHF7 FRMD4A HAND2-AS1 LTN1 SSB MEIOB LOC643085 PKNOX2 SPRY4 MAP3K5 ANTXR2 CLMP SKIC3 ETV1 SSR3 RASSF8 WNT16 LNX1
LMO1 PDP2 PSMD10 OSGEPL1 MME CSNK1A1 LEKR1 CRYZL1 LARS1 NLN COL13A1 CENPI ZFY SASH1 LOC728392 GALNT13 RAC3 FIP1L1 CSNK1G3 HBG2 DSCAM LOC729970 SSX2IP HAS2 CTBS
CUBN

Low expression (261):
NAA60, RARA, TEKT1, SMARCE1, ACP2, WDR45B, MORF4L1, FN3KRP, PIH1D1, FOXK2, FBXO40, NUDT9P1, TRPC5, PCNX3, RIPOR3, SPOCK2, LOC645321, USP54, GPBAR1, ATG2A, SMIM20, EXOC3L4, FOLR3, CCNI, NARF,
NPAS1, ITGA2B, RBPJL, CTDP1, SLC35F4, FAM110D, HGC6.3, PCBP2, CXXC5, ANKRD13D, PSMA3-AS1, MPRIP, SPEF1, CYBC1, GJD4, ABLIM2, SPPL3, TPCN2, CHRNA10, KLHDC8A, PNLIPRP1, LRRC7, MAGEA11, ZSCAN32, C9orf43,
SLITRK2, TBX4, ACE2, BAIAP2L2, C17orf78, GKN1, C2orf72, PGAM2, SP2, SLC9A9, SLC22A2, KRT83, DAPK2, DNAJC30, KRT79, MAJIN, PLA2G4F, GCNT4, CELF3, ESRRA, SPEN, CPSF7, PCSK7, PIGC, BPIFB4,
SPATA3, WDR90, HIP1R, QRICH2, LIMK2, ANKRD52, LOC100133039, ZNF740, CABP2, CSPG4, ILRUN, SARDH, FOXA3, ZNF541, CLCA1, CXCL13, KCNK7, SLC22A13, LOC441179, LOC221122, DDX53, CHGA, LOC100128361, MARK2, NR1H3,
MGAM, KIF25-AS1, TUG1, CPB2, NPHS1, SPEG, NAA40, ST20-AS1, PRSS54, RBM14, PLEKHM1, KRT17, PAGE5, DPH7, ZNF174, PRR12, ABCG5, SHROOM4, FBXL8, C11orf86, LGALS12, C1QA, CACNA2D2, EMX1, SIVA1,
ANKRD33, FATE1, GNAT1, LIMS2, HTRA3, JMJD8, MRO, IL20RB, NF1, MGAT3, NFAM1, ZCCHC12, PPP6R3, RREB1, CSRP1, GP9, NFASC, SLC8B1, STOX1, ANKDD1A, DIO3, GSK3B, GCH1, MTMR8, LPCAT3,
WNT11, SPAM1, CREG1, SYT7, LYN, PPP1R12C, SNAPC4, CLPTM1L, GLMP, CNOT3, TUT1, INO80C, TRAPPC8, SHANK2-AS3, ANAPC2, CRYGA, S100A13, MAGEB3, USP14, LOC200772, PPEF1, ZNF592, RELCH, RILP, PDE6C,
ADNP2, SEL1L3, SFRP5, GOLGA7B, PANX2, BAG1, CES4A, LIPE, DOLPP1, OR8B8, PCDHGB6, PHETA1, MB, ZNF594, MLXIPL, NRL, TRAJ41, DNM1, F11R, P2RY14, TSPAN9, OLAH, NACC1, SDK2, C6orf118,
BUD23, SEMA3F, ZMYND19, LOC100507537, LPP-AS2, FIBCD1, G3BP2, TRIAP1, TJP3, GHDC, SERPINB13, NSUN2, KLHL26, TMEM127, CHURC1, DMRTB1, LENG9, LOC283914, DGCR8, MIGA2, PLEKHG4B, ZNF683, CCDC152, ATG13, SENP3,
MED22, CFAP184, EPN1, RAPGEF1, LRRC56, CYP7A1, DPYSL5, INTS15, TENM1, WDR24, SH3BP2, LINC01963, AARSD1, TBKBP1, MYLIP, MOB2, PRSS55, TBCD, CD5L, NTPCR, BLTP2, ZNF22, TEFM, ZDHHC5, TBX5,
AQP3, LOC100128239, SH3GL1P2, MROH6, CACNB4, TMEM184A, SLC35E3, STIM2, ZNF414, VN1R1, TSPAN15

Gene set: HDMYZ
